prostaglandin catabolic process
Mus musculus, Gene Ontology annotations

The chemical reactions and pathways resulting in the breakdown of prostaglandin.

Identifier: GO:1905344
Synonyms: prostaglandin breakdown; prostaglandin catabolism; prostaglandin degradation
Parent terms: is a prostanoid catabolic process
Aspect: biological process
Evidence codes: IBA biological aspect of ancestor; IDA direct assay; IEA electronic annotation; IMP mutant phenotype; ISO sequence orthology; ISS sequence or structural similarity

Genes annotated directly (7):
- Abhd16a (abhydrolase domain containing 16A): involved in, IDA (has input 15-deoxy-Delta(12,14)-prostaglandin J2) PMID:25290914; IEA; ISO
- Cbr1 (carbonyl reductase 1): involved in, ISO
- Cbr1b (carbonyl reductase 1B): involved in, ISO
- Cyp4f15 (cytochrome P450, family 4, subfamily f, polypeptide 15): involved in, ISO
- Hpgd (hydroxyprostaglandin dehydrogenase 15 (NAD)): involved in, IMP PMID:11821873
- Lypla2 (lysophospholipase 2): involved in, IDA PMID:25301951; IBA; IEA; ISO
- Ptgr1 (prostaglandin reductase 1): involved in, ISS; IEA; ISO
